FOXJ1 (forkhead box J1)
Homo sapiens, ChEA3 tissue library, skin

Content: genes co-expressed with the factor in samples of this tissue

Co-expressed genes (300):
MUC4, ERICH3, SERPINI2, RP1, CCDC187, SPAG6, CFAP43, STOML3, DTHD1, SCGB1A1, SCGB3A1, PLEKHG7, HMGB3P7, RP11-481N16.1, CFAP47, VWA3A, CAPSL, KNDC1, C1orf87, DNAH6, VWA3B, HYDIN, DSCAML1, SFTPB, WDR49,
ANKRD66, WDR38, DRC1, CIMIP1, DNAH5, DNAH12, DRC7, SPAG17, CDHR3, RP11-639F1.3, HLA-J, CIMIP2B, RHOXF1, WFDC6, ZDHHC11B, LRRC10B, ZBBX, RPS24P14, CFAP276, SPEF2, FAM81B, BPIFB1, SNTN, ECT2L, CLXN,
CFAP77, SFTPA1, RP11-141C7.3, PLEKHS1, C6, CCDC17, SLC34A2, SAXO2, RP11-129G17.2, DYDC2, HNRNPA1P17, CFAP73, RSPH1, MAP3K19, DNAH9, CFAP100, DNAI1, CFAP126, DNAH10, CFAP58, LRGUK, CHST9, CYP2B7P, KIAA0825, DNAH3,
CFAP45, STOX1, C11orf16, DCDC1, CFAP91, LRRC46, RPL21P54, CIBAR2, UBXN10, TUBA4B, ENKUR, ALMS1, CA10, DNAAF1, TCP11X2, AC018641.7, CCDC60, AKAP14, NUTM2F, AQP4, CENPUP2, DNAH11, UQCRFS1P3, CYP2C8, LRRIQ1,
OR7E155P, RP3-382I10.2, PRELID3BP5, OR5P1P, MAPK15, NANOGP4, MUC16, ZDHHC20P3, KIR2DL4, SRSF9P1, DNAAF3, AC007875.2, MTCO1P21, RNFT1P2, CNTN5, RP11-550I15.1, AC114812.9, RP11-715G15.2, COQ10A, NUS1P2, RP4-735N21.1, NCAPGP2, ZSCAN5DP, PIH1D2, EGFEM1P,
CYCSP38, CCDC39, RP11-794P6.2, LRRC18, OR7E37P, CFAP99, MORN5, NME8, CFAP206, WDR86, OR7E36P, PRDX3P4, ENO4, DNAI2, ECRG4, DUXAP1, CFAP210, RP11-434C1.6, SPATS1, OR8R1P, OR10D1P, MS4A8, CCDC180, KATNBL1P6, CP,
CR392000.1, ADGB, IL5RA, PTPRT, WFDC2, SETP14, RP11-366L18.1, TCP11X1, C6orf118, NXF2B, OR52B4, LRRC23, HNRNPDP1, MS4A15, CLEC18B, HMGB1P23, DNAH7, CNTNAP3P2, ARMC3, KB-1562D12.3, AC073464.11, THAP12P7, FAM216B, RP11-1280N14.3, ROPN1L,
FANK1, RP11-311B14.1, ANKDD1B, CXCL17, SLC9C2, RPEL1, DNAI4, RP11-428G5.6, CLDN9, CAPN13, CFAP90, TPT1P12, OR4C4P, OR2W2P, CFAP46, HSP90AB3P, TPT1P3, MTCO3P11, RGS22, ARX, CTC-441N14.4, ABHD17AP1, SPCS2P3, ZNF862, ENPP7P2,
RP3-407E4.3, OR52H2P, KRT16P2, GNA14, SCGB3A2, CYP4F29P, MRPS36P4, IQUB, RP5-1092L12.2, MTRNR2L3, CFAP52, ERLN, CCDC78, CACNA1B, CIMAP3, RPL7P32, CTC-535M15.1, SP140, DNALI1, DYNLRB2, RP4-635A23.3, RP11-748H22.2, CFAP144, LRCH4, TTLL6,
RFX3, ZNF519P1, SFTPA2, GOLGA2P3Y, TEKT1, ARMC2, TMEM232, RP11-255E6.5, DTX2P1, DLEC1, RP11-553D4.2, AC069513.1, RP11-886H22.1, RAD17P1, UNC5C, RP13-644M16.1, SLFN14, IQCH, CTAGE15, MED12, RP11-566K19.5, CDY6P, PRR18, RP11-382A20.1, E2F8,
DRC5, RAB40AL, SPEF1, HOATZ, CYP11A1, SLC5A7, HCG27, PPP1R36, ZNF474, TPM3P7, DUSP18, HLA-DMA, SCGB2A1, BEND5, FRMPD2, APOBEC4, KIF24, ANKUB1, MUC1, RIIAD1, SPMIP6, LOC102723475, DRC9, RP11-468N14.11, PTRH1,
RP5-926E3.1, ARHGAP39, RRP7BP, KCNN3, CTB-16J4.1, TEKT3, TTC29, ZMYND10, BBOF1, DOC2A, NSUN7, CEP126, TSPAN19, MARCHF10, ERBB4, RSPH4A, AC104978.1, DRC3, BNIP3P33, C16orf89, AC012358.4, AP000687.1, MAP2K4P1, KLHL32, SHANK2
